Organism: Homo sapiens
Source: ChEA3 tissue library, urinary
Content: genes co-expressed with the factor in samples of this tissue

Co-expressed genes (300):
OTUD1, BNIP5, OR4K7P, FBLN1, IGKV2OR2-10, VN1R48P, RP11-807H22.6, RP11-205A8.3, LRRC24, FGD3, RIPK4, SIK1, GAS2L1P1, SLC15A2, MISP, TRIM31, FOXO6, PTGER4, DUSP5, LGALS9C, RP13-766D20.1, ELF3, RP11-719K4.3, FOSB, SREBF1,
ATF3, OR4K12P, MMEL1, HES1, RP11-81M19.3, VSIR, SORCS2, TMC4, VGLL1, SLC29A3, OSR2, CACNG4, JUNB, PPP1R15A, TOM1L2, CTB-60B18.23, PRSS22, CLDN4, ACKR3, VILL, B3GNT9, FOS, MUC20, SLC25A25, TJP3,
CIMAP1C, DEFB119, CH507-42P11.2, NTF4, RNF223, LOC440461, TLNRD1, NAPRT, METRNL, HSD17B1P1, AGR3, TNFRSF1A, PVRIG2P, ANXA11, PROKR2, AMOTL2, CGB7, ACTL10, BBLN, THEM6, PRLH, RP11-529A4.7, CTB-60B18.22, KLF4, SCPEP1,
IDUA, AC234582.1, TRAF4, NR1H2, C20orf202, KAZALD1, KRT17P1, PLEKHA6, ALDH3B1, NPEPL1, NR4A1, OGFR, IER2, BOLA3P2, ALPG, INAFM1, RAI1, PLEKHS1, CBX4, UNC93B1, CYP2T1P, PLXNB2, OVOL2, GAK, CDC42EP4,
RNF224, WFS1, TEKT5, OLR1, IFNL3P1, ABCD1, CITED4, WNT7B, TRIM16, SLC38A10, AVPI1, LAMA5, PIM3, PLXNA1, COMT, TLE2, RP11-616M22.10, SERTAD3, IER5L, EGR1, CYBA, AC010184.1, ANKRD9, TFAP2C, CSRNP1,
RHBDF1, MAN2B1, ABHD16B, RP11-757F18.3, MAFK, CYTH3, ZFP36L2, ZNF513, B3GALT4, CUEDC1, RNPEPL1, SLC49A4, IL17RE, KRTAP4-8, MIDN, GAA, RP11-434C1.4, CPAMD8, SOX13, WNT10A, ZNRF1, PITPNM1, TMEM238, TM9SF1, CLIC3,
PPP1R3D, GPR137, CABLES1, MSX2, CHPF, POU2AF2, ZBTB42, SLC16A8, RP11-404P21.8, BCL3, MGAT3, SPSB3, GABRA3, SLC75A1, CNN2P1, DIPK2A, DUSP1, DGCR2, PLEKHF2, RP11-253M7.3, TIPARP, HDAC10, PCIF1, ZC3H12A, GRIN2D,
ZFP36L1, IL17RC, TLE5, UPK3B, PIM1, RAP2B, CRISP3, CEBPD, IER5, KLHL30, JUND, STK11, LGALS3BP, TSC22D4, ZFPL1, KB-1269D1.8, MSLNL, LMO4, EML3, ELL, FOXQ1, TPGS1, SRMS, MIEF2, PFKL,
ARL8A, RP11-34P13.16, CORO1B, MB, NEDD9, RABEP2, EVI5L, LRP10, YIPF2, MYH14, TRPV6, COL12A1, PRX, ALDH16A1, CHMP1B, TPM3P4, RHBDL1, SPINT2, FSCN2, SLC9A8, LPCAT4, PRICKLE4, PRSS29P, PARP10, ARHGAP23,
UBL3, NTN5, SBNO2, DLK2, CYCSP49, ALPP, CCL17, TAPBP, NR2F6, CRACDL, PRR15, TESK1, JUN, PHF2, BAIAP2, CTD-3057O21.1, CHMP4B, RP11-326L17.1, MOSPD3, IRF2BPL, CNNM4, GRIN3B, LY6E, RP11-989E6.13, ZNF837,
RP11-298A10.2, OSBPL7, CPZ, C6orf132, ARRDC1, WNT6, DGKQ, CTBP1, TRIM8, MFSD1, RARA, DGAT1, RP11-622C24.1, UPK1A, MEF2D, PLEKHH3, GSDMD, ZFPM1, TMEM175, VPS37B, LIMCH1, RP11-927P21.4, STX5, FAM53B, MXD4,
PDLIM1, CCDC9, LATS2, SLC44A2, TBC1D17, FRAT1, MEX3D, RAB40C, ZBTB7A, SLC16A5, ID1, CCDC120, RP11-44N21.2, SOX21, TCEA2, ZBTB22, GLIS2, RP11-565P22.6, LMF1, RAB11B, FLII, ZFP36, RP11-271K11.1, GABBR2, DNPEP

Transcription factor: JDP2 (Jun dimerization protein 2)
